# bronchiolitis

Organism: Rattus norvegicus
Source: Rat Genome Database disease ontology annotations
Evidence codes: ISO sequence orthology

A lung disease that is an inflammation of the bronchioles, the smallest air passages of the lungs. It is caused by viruses and bacteria. The disease has symptom cough, has symptom wheezing, has symptom shortness of breath, has symptom fever, has symptom nasal flaring in infants and has symptom bluish skin due to lack of oxygen.

Genes annotated directly (13):
- Adrb2 (adrenoceptor beta 2): ISO PMID:17687719
- Ccl11 (C-C motif chemokine ligand 11): ISO PMID:17297249 | severity, ISO PMID:15681407
- Cd40 (CD40 molecule): ISO PMID:19470255
- Cd86 (CD86 molecule): ISO PMID:20046053
- Cdhr3 (cadherin-related family member 3): ISO PMID:39299705
- Crp (C-reactive protein): severity, ISO PMID:21284715
- Cysltr1 (cysteinyl leukotriene receptor 1): ISO PMID:16337014
- Il17a (interleukin 17A): susceptibility, ISO PMID:20437253
- Il1b (interleukin 1 beta): ISO PMID:8608647
- Il1rn (interleukin 1 receptor antagonist): ISO PMID:8608647
- Il2rg (interleukin 2 receptor subunit gamma): ISO from ClinVar PMID:10794431
- Muc5b (mucin 5B, oligomeric mucus/gel-forming): ISO PMID:15709052
- Ugp2 (UDP-glucose pyrophosphorylase 2): ISO from ClinVar PMID:25741868

Further genes annotated to more specific terms (73):
- Ace (angiotensin I converting enzyme)
- Adam33 (ADAM metallopeptidase domain 33)
- Adora2a (adenosine A2a receptor)
- Bcl2 (BCL2, apoptosis regulator)
- Bcl2l1 (Bcl2-like 1)
- C3 (complement C3)
- Casp1 (caspase 1)
- Cat (catalase)
- Ccl17 (C-C motif chemokine ligand 17)
- Ccl2 (C-C motif chemokine ligand 2)
- Ccl22 (C-C motif chemokine ligand 22)
- Ccl5 (C-C motif chemokine ligand 5)
- Ccl7 (C-C motif chemokine ligand 7)
- Ccr2 (C-C motif chemokine receptor 2)
- Cd14 (CD14 molecule)
- Cd274 (CD274 molecule)
- Csf2 (colony stimulating factor 2)
- Cx3cr1 (C-X3-C motif chemokine receptor 1)
- Cxcl10 (C-X-C motif chemokine ligand 10)
- Cxcl11 (C-X-C motif chemokine ligand 11)
- Cxcl9 (C-X-C motif chemokine ligand 9)
- Cxcr3 (C-X-C motif chemokine receptor 3)
- Edn1 (endothelin 1)
- Fas (Fas cell surface death receptor)
- Flt3 (Fms related receptor tyrosine kinase 3)
- Foxp3 (forkhead box P3)
- Gapdh (glyceraldehyde-3-phosphate dehydrogenase)
- Gc (vitamin D binding protein)
- Gzmb (granzyme B)
- Hmox1 (heme oxygenase 1)
- Ifng (interferon gamma)
- Ifnl1 (interferon, lambda 1)
- Il13 (interleukin 13)
- Il13ra1 (interleukin 13 receptor subunit alpha 1)
- Il13ra2 (interleukin 13 receptor subunit alpha 2)
- Il15 (interleukin 15)
- Il1rl1 (interleukin 1 receptor-like 1)
- Il33 (interleukin 33)
- Il4 (interleukin 4)
- Il4r (interleukin 4 receptor)
- Il6 (interleukin 6)
- Il9 (interleukin 9)
- Jak3 (Janus kinase 3)
- Klrk1 (killer cell lectin like receptor K1)
- Mbl2 (mannose binding lectin 2)
- Mmp9 (matrix metallopeptidase 9)
- Mpo (myeloperoxidase)
- Muc1 (mucin 1, cell surface associated)
- Muc5ac (mucin 5AC, oligomeric mucus/gel-forming)
- Mucl3 (mucin like 3)
- Nfkb1 (nuclear factor kappa B subunit 1)
- Nfkbia (NFKB inhibitor alpha)
- Nod2 (nucleotide-binding oligomerization domain containing 2)
- Nos2 (nitric oxide synthase 2)
- Nos3 (nitric oxide synthase 3)
- Ormdl3 (ORMDL sphingolipid biosynthesis regulator 3)
- Pdcd1 (programmed cell death 1)
- Postn (periostin)
- Ptgdr2 (prostaglandin D2 receptor 2)
- Ptger2 (prostaglandin E receptor 2)
- Scgb1a1 (secretoglobin family 1A member 1)
- Sftpd (surfactant protein D)
- Stat5a (signal transducer and activator of transcription 5A)
- Tap2 (transporter 2, ATP binding cassette subfamily B member)
- Tlr4 (toll-like receptor 4)
- Tlr5 (toll-like receptor 5)
- Tlr9 (toll-like receptor 9)
- Tnf (tumor necrosis factor)
- Tnfrsf10b (TNF receptor superfamily member 10b)
- Tnfrsf1a (TNF receptor superfamily member 1A)
- Tnfrsf1b (TNF receptor superfamily member 1B)
- Tslp (thymic stromal lymphopoietin)
- Vdr (vitamin D receptor)

Identifier: DOID:2942
Synonyms: bronchiolitides
Parent terms: is a bronchitis; is a lung disease
Child terms with annotated genes: bronchiolitis obliterans (37); Viral Bronchiolitis (45); Diffuse Panbronchiolitis (5)
